# PMC4165371-13073 2014 59 MOESM4 ESM.xlsx-COPD Muscle SAM 2Class unpaired-Down-regulated Genes FDR 5 In Vastus Muscle From COPD Patients Compared To Matched Controls

Organism: Homo sapiens
Source: Enrichr library Rummagene signatures
Set type: gene sets mined from supplementary tables of open-access papers
Resource: https://rummagene.com/

Labelled down (421):
FAM53B, ERAL1, NDUFV1, RNLS, MYLK4, RBM38, DRAP1, SCN4A, GET3, YIF1B, ATP5MF, HDAC7, COL6A2, QPRT, LPCAT4, ATP6V0C, EEF1G, CCDC124, RPL23A, HSF1, EIF4B, PRKACA, HIGD2B, CRIP2, TMEM160,
SELENON, ARHGAP35, FKBP1C, CUL7, MOSPD3, ZNF580, VAMP2, COXFA4L2, SNTA1, MTHFSD, WDTC1, MAP2K2, CHCHD10, SNAI3, H2BC5, FDX2, TSR2, NR2F6, SIRT5, PGAM2, BLOC1S1, ACSF2, NIT1, TMEM52, TNS1,
MBD3, ABHD4, PYGO2, RHOB, HOXC10, VSIG10, IPO13, PKN1, VDAC3, LOXL3, FXYD1, CKM, FHL3, LONRF1, SH3GLB2, PTOV1, HSF4, DBI, MGAT4B, SYCP2, SLC29A1, HSPBP1, SLC37A4, SELENOW, HADH,
SPEG, TRIR, PNPLA6, FNDC5, BBLN, ACE, MCRS1, PDP1, CLCN1, UNC5B, NDUFS7, CDK16, NUPR1, DMPK, CD151, VAC14, CENPB, DCAF15, PMF1, H1-0, CISD1, ERF, MT-ND2, BCL2, TMEM143,
TENT5C, ZDHHC7, SPAG7, RAB5B, TOM1, TLE5, PRDX5, MAPRE3, WAS, BANF1, AIG1, PNPLA2, SZRD1, SMCO1, CALM3, RPP25, YWHAE, HSPB3, ITGA11, PARVB, IER3IP1, CTDNEP1, PRRC2A, RSPH10B2, MRPL11,
MTLN, ZMAT5, MRPL38, SNRPE, PKD1, ARID1A, PRMT1, PARK7, TEK, PPP1R1A, ACADS, NFIX, PLEKHH3, CAPNS1, PDE11A, SRP14, USF3, HDAC9, KLHDC3, LGALS1, DDA1, SNX3, RPL37AP8, PET100, IGFBP5,
NDUFA7, CHAD, AKAP1, DMTN, RNF5, YBX3, SNCG, MAP3K12, GRINA, TEF, ZNF358, ATP6V1F, GAPDH, FAAP20, GRIP2, KLC4, SCN1B, BCL9L, SMARCB1, ERI3, NR1H2, COX6C, ROGDI, ARPC4, ZFYVE9,
COX8A, LSM3, CITED4, OGG1, KLHL31, ATP5F1D, NDUFB7, PTPA, TRIP10, NDRG2, EFHD1, RASL12, PLEKHJ1, FEM1A, EEF1A2, NRBP1, BCL7C, ZNF423, EPHX1, CALR, MAF1, MRPL54, RTN2, CS, CCDC13,
GNA11, NOTCH3, BSG, PCGF1, YBX1, MLLT6, KCNS3, AAAS, IRF3, BCKDHA, SEMA5A, RASSF3, STARD10, KAT2A, GRSF1, FRAT2, CACYBP, NPEPPS, PLEKHH1, PIN1, ALDOA, DAB2IP, RSPH10B, ALG12, GADD45GIP1,
BTBD6, PHPT1, EMC9, MRPS28, RAB1C, NREP, BTBD2, ABTB1, PLD3, SNX27, PMEPA1, NDUFB11, HPN, SUMO3, STMN1, ACADM, F10, REX1BD, RAB35, SELENOO, COX5B, FUZ, ALKBH7, RNF167, SCRN3,
SRRD, PTMS, EXD2, MAP2K7, NOSIP, METTL26, APPL2, DCTN3, RCN3, RUFY1, FASTK, RAD23A, DVL3, LTBP3, RPL37A, CLPTM1, TMEM219, INO80E, FYCO1, EGFL7, ANO5, MCCC2, ZSWIM1, WNK2, PPP2R1A,
TBKBP1, UQCRC1, PDGFB, ATP5MK, RAB33B, RPL38, TFIP11, PLEC, ECE1, PDE4A, ANP32CP, RASD2, ANP32A, OST4, ABHD14A, AURKAIP1, VPS33A, PMF1-BGLAP, BHLHE41, FIZ1, CDC37, CLPB, PAK4, SMAD3, KMT5A,
IKBKB, ARAP3, SORBS3, APPL1, CALCOCO1, RANBP3, S100A1, GPRC5B, NUCB1, MRPL48, PLCD4, MRPL33, HDGF, PSENEN, SBK1, STIM1, LAMB2, MAPKAPK2, POFUT2, FOXO4, CUEDC2, PARP10, SRPRA, MID1IP1, RUSC1,
PTPRO, EYA1, CAMK2G, LYRM7, CYBA, BCL6B, RAB1B, EMILIN1, MAZ, UQCRB, PKM, SHISA2, FITM1, FKBP1A, NDUFS1, PABPN1, UBTF, RXRG, OGFR, IGFBP4, ETFRF1, TPM4, GSTK1, GRIK2, INHBC,
RAB10, JUP, FKBP8, TRAPPC1, RPL27A, PDLIM7, MB, SHISA4, MXD4, CRAT, COPE, MRPL2, PPP5C, ZNF787, SNRPB, FRMPD1, EHBP1L1, MRPS6, MCRIP2, RAMP2, DAD1, NCKAP1, DHX34, SBNO2, COL11A2,
CFL1, RASAL3, BLVRB, JUND, PAGR1, NDUFS8, PPP1R16A, MAPK3, HIGD2A, G0S2, DHRS7C, ACHE, TXN, SELENOP, COX7A1, EN1, MIB2, PRKCSH, ELAVL3, RYR1, DOK1, ABHD17A, MASP1, PBX2, SPSB1,
SUMF2, SMTN, TFEB, CDH5, IQSEC1, RGS3, CARNS1, PFN1, CPTP, BIVM, GPX4, SPTAN1, GOLGA2, AHDC1, SLC4A2, ACIN1, RABAC1, RALY, COX6A2, PAM16, USF2

Study: PMC4165371
